# Elevated urinary norepinephrine level

Organism: Homo sapiens
Source: Human Phenotype Ontology gene annotations

The concentration of noradrenaline in the urine, normalized for urine concentration, is above the upper limit of normal.

Genes with this phenotype in their diseases (18):
- VHL (von Hippel-Lindau tumor suppressor): pheochromocytoma (OMIM:171300); Hereditary pheochromocytoma-paraganglioma (ORPHA:29072, frequent); Sporadic pheochromocytoma/secreting paraganglioma (ORPHA:276621, frequent)
- MAX (MYC associated transcriptional regulator X): pheochromocytoma (OMIM:171300); Hereditary pheochromocytoma-paraganglioma (ORPHA:29072, frequent)
- DLST (dihydrolipoamide S-succinyltransferase): Hereditary pheochromocytoma-paraganglioma (ORPHA:29072, frequent)
- SDHC (succinate dehydrogenase complex subunit C): Hereditary pheochromocytoma-paraganglioma (ORPHA:29072, frequent)
- RET (ret proto-oncogene): pheochromocytoma (OMIM:171300); Hereditary pheochromocytoma-paraganglioma (ORPHA:29072, frequent); Sporadic pheochromocytoma/secreting paraganglioma (ORPHA:276621, frequent); 1 more
- SDHA (succinate dehydrogenase complex flavoprotein subunit A): Hereditary pheochromocytoma-paraganglioma (ORPHA:29072, frequent)
- SDHB (succinate dehydrogenase complex iron sulfur subunit B): Hereditary pheochromocytoma-paraganglioma (ORPHA:29072, frequent); Sporadic pheochromocytoma/secreting paraganglioma (ORPHA:276621, frequent)
- MDH2 (malate dehydrogenase 2): Hereditary pheochromocytoma-paraganglioma (ORPHA:29072, frequent)
- FH (fumarate hydratase): Hereditary pheochromocytoma-paraganglioma (ORPHA:29072, frequent)
- TMEM127 (transmembrane protein 127): pheochromocytoma (OMIM:171300); Hereditary pheochromocytoma-paraganglioma (ORPHA:29072, frequent)
- DNMT3A (DNA methyltransferase 3 alpha): Sporadic pheochromocytoma/secreting paraganglioma (ORPHA:276621, frequent)
- SDHD (succinate dehydrogenase complex subunit D): Hereditary pheochromocytoma-paraganglioma (ORPHA:29072, frequent); Sporadic pheochromocytoma/secreting paraganglioma (ORPHA:276621, frequent)
- EPAS1 (endothelial PAS domain protein 1): Sporadic pheochromocytoma/secreting paraganglioma (ORPHA:276621, frequent)
- SLC25A11 (solute carrier family 25 member 11): Hereditary pheochromocytoma-paraganglioma (ORPHA:29072, frequent)
- SDHAF2 (succinate dehydrogenase complex assembly factor 2): Hereditary pheochromocytoma-paraganglioma (ORPHA:29072, frequent)
- SLC6A2 (solute carrier family 6 member 2): postural orthostatic tachycardia syndrome due to NET deficiency (OMIM:604715, 2/2)
- KIF1B (kinesin family member 1B): pheochromocytoma (OMIM:171300); Hereditary pheochromocytoma-paraganglioma (ORPHA:29072, frequent)
- NF1 (neurofibromin 1): Hereditary pheochromocytoma-paraganglioma (ORPHA:29072, frequent)

Identifier: HP:0003345
Parent terms: is a Elevated urinary catecholamine level
